site of DNA damage
Gallus gallus, Gene Ontology annotations

A region of a chromosome at which DNA damage has occurred. DNA damage signaling and repair proteins accumulate at the lesion to respond to the damage and repair the DNA to form a continuous DNA helix.

Identifier: GO:0090734
Parent terms: is a cellular anatomical structure; part of chromosome
Child terms with annotated genes: site of double-strand break (69)
Aspect: cellular component
Evidence codes: IBA biological aspect of ancestor; IEA electronic annotation; ISS sequence or structural similarity

Genes annotated directly (6):
- ADPRHL2 (ADP-ribosylhydrolase like 2): located in, IEA; ISS
- DDB2 (damage specific DNA binding protein 2): is active in, ISS
- MMS22L (MMS22 like, DNA repair protein): is active in, IEA; ISS
- OARD1 (O-acyl-ADP-ribose deacylase 1): is active in, IBA | located in, IEA
- TRAIP (TRAF interacting protein): is active in, IBA | located in, IEA
- UVSSA (UV stimulated scaffold protein A): is active in, ISS

Genes annotated directly: is active in, IEA (10):
ATR FIRRM HELQ PARP1 POLK POLQ RBX1 REV3L TOPBP1 XPC

Genes annotated directly: located in, IEA (18):
- CBX5 (chromobox 5)
- UBQLN4 (ubiquilin 4)
- RPA1 (replication protein A1)
- WDR76 (WD repeat domain 76)
- XRCC5 (X-ray repair cross complementing 5)
- EXD2 (exonuclease 3'-5' domain containing 2)
- PARP9 (poly(ADP-ribose) polymerase family member 9)
- CHD4 (chromodomain helicase DNA binding protein 4)
- APLF (aprataxin and PNKP like factor)
- ZMYND8 (zinc finger MYND-type containing 8)
- RFWD3 (ring finger and WD repeat domain 3)
- HPF1 (histone PARylation factor 1)
- CUL5 (cullin 5)
- H2AX (H2A.X variant histone)
- CBX3 (chromobox 3)
- NKX3-1 (NK3 homeobox 1)
- ERCC6 (ERCC excision repair 6, chromatin remodeling factor)
- CBX1 (chromobox 1)

Further genes annotated to more specific terms (61):
- ACTR2 (ARP2 actin related protein 2)
- ACTR3 (ARP3 actin related protein 3 homolog)
- ATF2 (activating transcription factor 2)
- ATM (ATM serine/threonine kinase)
- BRCA2 (BRCA2, DNA repair associated)
- BRD9 (bromodomain containing 9)
- CGAS (cyclic GMP-AMP synthase)
- CHD1L (chromodomain helicase DNA binding protein 1 like)
- CNTD1 (cyclin N-terminal domain containing 1)
- DDB1 (damage specific DNA binding protein 1)
- DMC1 (DNA meiotic recombinase 1)
- ESCO2 (establishment of sister chromatid cohesion N-acetyltransferase 2)
- HELB (DNA helicase B)
- HTATSF1 (HIV-1 Tat specific factor 1)
- HUS1 (HUS1 checkpoint clamp component)
- INTS3 (integrator complex subunit 3)
- MRE11 (MRE11 homolog, double strand break repair nuclease)
- NABP1 (nucleic acid binding protein 1)
- NABP2 (nucleic acid binding protein 2)
- NBN (nibrin)
- NHEJ1 (non-homologous end joining factor 1)
- PARP3 (poly(ADP-ribose) polymerase family member 3)
- PAXX (PAXX non-homologous end joining factor)
- PCYT2 (phosphate cytidylyltransferase 2, ethanolamine)
- POLH (DNA polymerase eta)
- POLL (DNA polymerase lambda)
- PRPF19 (pre-mRNA processing factor 19)
- RAD17 (RAD17 checkpoint clamp loader component)
- RAD18 (RAD18, E3 ubiquitin protein ligase)
- RAD50 (RAD50 double strand break repair protein)
- RAD51 (RAD51 recombinase)
- RAD52 (RAD52 homolog, DNA repair protein)
- RAD54B (RAD54 homolog B (S. cerevisiae))
- RAD54L (RAD54-like (S. cerevisiae))
- RBBP8 (RB binding protein 8, endonuclease)
- REV1 (REV1, DNA directed polymerase)
- RIF1 (replication timing regulatory factor 1)
- RNF138 (ring finger protein 138)
- RNF168 (ring finger protein 168)
- RNF169 (ring finger protein 169)
- RNF8 (ring finger protein 8)
- RPA2 (replication protein A2)
- SAMHD1 (SAM and HD domain containing deoxynucleoside triphosphate triphosphohydrolase 1)
- SHLD2 (shieldin complex subunit 2)
- SHLD3 (shieldin complex subunit 3)
- SLF1 (SMC5-SMC6 complex localization factor 1)
- SLF2 (SMC5-SMC6 complex localization factor 2)
- SMARCA5 (SWI/SNF related, matrix associated, actin dependent regulator of chromatin, subfamily a, member 5)
- SMARCAD1 (SWI/SNF-related, matrix-associated actin-dependent regulator of chromatin, subfamily a, containing DEAD/H box 1)
- SMARCAL1 (SWI/SNF related, matrix associated, actin dependent regulator of chromatin, subfamily a like 1)
- SMC6 (structural maintenance of chromosomes 6)
- SMCHD1 (structural maintenance of chromosomes flexible hinge domain containing 1)
- SPO11 (SPO11, initiator of meiotic double stranded breaks)
- STK38 (serine/threonine kinase 38)
- TIMELESS (timeless circadian clock)
- TP53BP1 (tumor protein p53 binding protein 1)
- UFL1 (UFM1 specific ligase 1)
- UIMC1 (ubiquitin interaction motif containing 1)
- WDR70 (WD repeat domain 70)
- XRCC4 (X-ray repair cross complementing 4)
- ZGRF1 (zinc finger GRF-type containing 1)
